GO term: oxidoreductase activity, acting on paired donors, with incorporation or reduction of molecular oxygen
Species: Saccharomyces cerevisiae S288C
Database: Gene Ontology annotations
Description: Catalysis of an oxidation-reduction (redox) reaction in which hydrogen or electrons are transferred from each of two donors, and molecular oxygen is reduced or incorporated into a donor.
Identifier: GO:0016705
Parent terms: is a oxidoreductase activity
Child terms with annotated genes: 3-demethoxyubiquinol 3-hydroxylase activity (1); 2-oxoglutarate-dependent dioxygenase activity (8); oxidoreductase activity, acting on paired donors, with incorporation or reduction of molecular oxygen, NAD(P)H as one donor, and incorporation of two atoms of oxygen into one donor (2); oxidoreductase activity, acting on paired donors, with incorporation or reduction of molecular oxygen, NAD(P)H as one donor, and incorporation of one atom of oxygen (4); oxidoreductase activity, acting on paired donors, with incorporation or reduction of molecular oxygen, reduced flavin or flavoprotein as one donor, and incorporation of one atom of oxygen (4); oxidoreductase activity, acting on paired donors, with incorporation or reduction of molecular oxygen, reduced iron-sulfur protein as one donor, and incorporation of one atom of oxygen (1); oxidoreductase activity, acting on paired donors, with incorporation or reduction of molecular oxygen, another compound as one donor, and incorporation of one atom of oxygen (3); oxidoreductase activity, acting on paired donors, with oxidation of a pair of donors resulting in the reduction of molecular oxygen to two molecules of water (4); deoxyhypusine monooxygenase activity (1)
Aspect: molecular function
Evidence codes: IEA electronic annotation

Genes annotated directly: enables, IEA (5):
COQ6, DIT2, ERG11, ERG5, TPA1

Further genes annotated to more specific terms (20):
- BNA4 (kynurenine 3-monooxygenase)
- JLP1 (sulfonate dioxygenase)
- YHB1 (flavohemoglobin)
- FMO1 (N,N-dimethylaniline monooxygenase)
- BIO1
- CAT5 (putative monooxygenase CAT5)
- ERG25 (methylsterol monooxygenase)
- SCS7 (fatty acid alpha-hydroxylase)
- OLE1 (stearoyl-CoA 9-desaturase)
- YNL234W (uncharacterized protein)
- SUR2 (sphingosine hydroxylase)
- YJR154W (uncharacterized protein)
- JHD2 (histone demethylase)
- JHD1
- HMX1 (Hmx1p)
- RPH1 (Rph1p)
- LIA1 (deoxyhypusine monooxygenase)
- ERG3 (C-5 sterol desaturase)
- ERG1 (squalene monooxygenase)
- GIS1 (histone demethylase GIS1)
